# NLP7 binding targets

Organism: Arabidopsis thaliana
Source: Plant Cistrome DAP-seq (O'Malley et al. 2016)
Assay: DAP-seq on native, methylated leaf genomic DNA
Peaks: 867
Target rule: peak summit from 1,000 bp upstream to 200 bp downstream of the gene start

Genes with a peak near their start (315):
AAE3, ABCG19, ASG5, ASN2, AT1G03030, AT1G04420, AT1G04684, AT1G06360, AT1G09520, AT1G11185, AT1G11280, AT1G11655, AT1G12760, AT1G14990, AT1G15800, AT1G15810, AT1G16170, AT1G16180, AT1G16210, AT1G16220, AT1G17540, AT1G17545, AT1G18290, AT1G19000, AT1G19200,
AT1G19240, AT1G24575, AT1G25550, AT1G28000, AT1G49500, AT1G52050, AT1G53282, AT1G54860, AT1G59740, AT1G63295, AT1G63855, AT1G65150, AT1G65160, AT1G65900, AT1G67910, AT1G67920, AT1G68238, AT1G68350, AT1G68670, AT1G68680, AT1G69900, AT1G72220, AT1G73920, AT1G75090, AT1G76892,
AT1G80470, AT1G80865, AT2G01023, AT2G02630, AT2G04190, AT2G12875, AT2G14255, AT2G17160, AT2G18090, AT2G18320, AT2G18410, AT2G20070, AT2G21210, AT2G21220, AT2G25565, AT2G25980, AT2G25990, AT2G27180, AT2G28270, AT2G30670, AT2G33400, AT2G33550, AT2G33840, AT2G33930, AT2G33940,
AT2G35640, AT2G36571, AT2G37140, AT2G38500, AT2G38820, AT2G39690, AT2G41380, AT2G43560, AT2G43740, AT2G43760, AT2G44670, AT2G45020, AT2G45590, AT2G48080, AT3G02700, AT3G02710, AT3G05230, AT3G06665, AT3G06670, AT3G09800, AT3G13070, AT3G14395, AT3G14430, AT3G14431, AT3G14860,
AT3G14880, AT3G19030, AT3G21460, AT3G23620, AT3G24490, AT3G25750, AT3G27180, AT3G27340, AT3G46875, AT3G46880, AT3G50580, AT3G50650, AT3G50910, AT3G54440, AT3G54450, AT3G54830, AT3G57030, AT3G58600, AT3G58610, AT3G59510, AT3G60750, AT3G61111, AT3G61947, AT3G62220, AT3G62422,
AT4G03150, AT4G05070, AT4G05071, AT4G09360, AT4G09620, AT4G11030, AT4G11860, AT4G13860, AT4G14480, AT4G15670, AT4G15680, AT4G17215, AT4G18596, AT4G19150, AT4G20006, AT4G20820, AT4G22820, AT4G23540, AT4G24440, AT4G24920, AT4G25835, AT4G25870, AT4G27530, AT4G27720, AT4G30970,
AT4G33960, AT4G34419, AT4G34555, AT4G35200, AT4G35210, AT4G36052, AT4G36245, AT4G38980, AT4G39780, AT4G40065, AT4G40070, AT5G02890, AT5G03060, AT5G04460, AT5G04780, AT5G05400, AT5G08670, AT5G08680, AT5G14050, AT5G14260, AT5G14700, AT5G19190, AT5G19390, AT5G19970, AT5G22355,
AT5G24130, AT5G26010, AT5G26200, AT5G35870, AT5G39590, AT5G40847, AT5G41401, AT5G41580, AT5G42591, AT5G42840, AT5G44005, AT5G49780, AT5G53451, AT5G53620, AT5G56365, AT5G62720, AT5G63240, AT5G65320, AT5G65980, ATB' ALPHA, ATCS, ATL15, ATP-PRT1, ATXR2, AUF2,
B73, BRXL4, BZIP53, c-NAD-MDH1, CBF1, CDT1, CIPK13, CIPK23, CKI1, CLASP, CLT1, CLV1, COX15, CP1, CXIP1, CYP77A4, DIN11, DiT1, DL1D, ELM1, emb1703, EMB2729, EMB3131, ENODL2, ERF73,
EXPB2, FEY, G6PD2, GATA7, GGT1, GLCAK, GLR2.2, GLU1, GNA1, GPP1, GRF1, GS2, GSTU16, GSTU19, GYRB2, HA7, HB1, HBI1, HHP3, HRS1, HTA8, IDH-VI, iPGAM1, LCR25, LTA3,
MBD3, MDAR6, MEE59, MES13, MES18, MIR831, MPK17, MPK18, MT1C, MYB34, MYB48, MYB59, NAS1, NET4A, NIR1, OASB, OXS2, PDF1.2, PGM, PHO1, PHR1, PHT3;1, PIL2, PLMT, PMEPCRA,
PMT6, PP2-A9, PRS3, PSAH-1, PSL4, PTAC9, PUX5, RALF23, RBL6, RDR2, RHS19, RIP4, RSH2, SAD2, scpl50, SHM4, SIR, SIRANBP, SNRK2.9, SNZ, SPA2, SPL1, ST4C, SULTR4;1, SVL2,
SVR1, TIM8, TOE2, TOPP3, TPI, TPS10, TRA2, TTN1, UBC18, UBQ7, UMAMIT17, UPM1, UVH3, WNK7, WRKY8

Family: RWPRK
Product: NIN like protein 7
GEO sample: GSM1925623
